Organism: Homo sapiens
Source: Harmonizome dataset Pathway Commons Protein-Protein Interactions
Set type: interacting protein
Association: protein-protein associations from low-throughput or high-throughput protein-protein interaction data
Measurement: association by data aggregation

Genes (468):
BAIAP2, SMC4, STOML2, LAMP2, DYNLRB1, RAB9A, ERBB3, SNX4, NEK6, RAC1, NAPA, PIK3R4, ATG3, ARF6, SACM1L, SNX6, SCARB2, ERBIN, VPS28, NF1, TNK1, NKIRAS2, PGAM5, MAPK1, GDI2,
XPO4, GOLT1B, GAPVD1, RALB, ARL5A, VPS33B, DCTN2, CDC42SE2, RSU1, HIP1R, USP9X, RAP1GDS1, VPS35, RHOT2, MAPK3, TXLNA, DYNC1LI2, PCTP, SCYL1, XPO7, RINT1, RHOA, SNAPIN, RUFY1, STAM,
SNX17, TELO2, EXOC4, RAB7A, ACAP2, GPRC5A, ECSIT, GOSR2, BCAP31, HOOK1, TAP1, ANXA6, MYO6, SNX27, SCAMP2, MAP2K4, DOCK1, CALM1, FGD4, VAC14, ARAP3, ANAPC7, RIC8A, IRF9, EXOC7,
VAPB, EXOC2, CREB3, PRKAG1, DYNC1LI1, NCSTN, ERGIC1, SNX9, SNX15, CDC42, PRKAA1, PTPN9, CLASP2, AP2M1, RIN1, TSC1, HOOK2, EXOC6, SIGMAR1, VPS29, RHOT1, SYNJ2BP, COPE, RAB20, CLPB,
MAPKAPK2, FGD3, MOB1B, SNX5, EXOC5, ATP6V1A, CSNK1D, STAT6, PCYOX1, PLIN3, GM2A, VPS37B, TLN1, DIAPH1, AP2A1, OXSR1, WASHC5, TTC19, SEPTIN2, ARHGEF10L, PITPNM1, STAT3, RMND1, HTT, TRAPPC4,
GOLPH3L, RAP1A, VPS25, SNX3, SDF4, STX17, RAB43, SEPTIN11, SMAD4, STARD7, TRAPPC5, STAT1, DYNLL1, SNTB2, WLS, COG5, COPZ1, CHP1, ARHGAP17, GBF1, VAMP3, PHLDA2, RPS6KA3, SEC61B, PSEN1,
DOCK5, TTI1, ARL6IP1, RAB5B, NAGLU, ATP6V1E1, UBC, TBC1D1, WDFY3, RB1, PPP1CA, RBX1, WASH2P, HGS, SNAP23, STX12, CMTM5, PIK3R1, ZWILCH, CIB1, SNX8, RPS6KA4, OSBP, HAUS1, LSG1,
NAAA, KLC1, PPT1, SEC61G, KLC2, REPS1, BLOC1S1, RAB1B, CDK5, ZFPL1, PTP4A1, YKT6, OSBPL11, GNA11, SEPTIN9, SCAMP1, MAPK14, TAOK1, STX18, PDCD4, FIG4, RAB18, PPP2R2A, TBC1D10B, TGFBRAP1,
KNTC1, PLEKHA1, VPS51, SCAMP3, ABR, RAB5A, GBA1, DUSP3, SNX12, MAP1S, CLTA, ATP6V1H, NUDC, BLOC1S4, SGK3, ROCK1, CLN5, CPLX1, DTNBP1, LIN7C, CDC42BPB, BIN1, ARHGEF2, LRBA, SEPTIN7,
PTPN6, RAB3GAP2, STX5, PDZD8, CDK1, KIF11, MOSPD2, SH3GLB2, NEDD1, SH3GL2, AGK, AP2B1, SMC3, SYK, NAPG, LANCL1, RHOG, URGCP, EGFR, SHD, SLC30A9, RHEB, MVP, STEAP3, MAPK8,
RRAS, VASP, ARL15, DGKQ, NEU1, NRAS, BNIP1, RAP2B, STX7, TAGLN2, RHOF, LAMP1, CUX1, GNAQ, CKAP5, EXPH5, AP2A2, ANXA9, CTSA, TBC1D17, CHEK1, SFT2D2, LAMTOR3, MVB12A, PHLDA3,
PDS5A, ATP6V1D, SCAMP4, SEC61A1, RANGAP1, RALA, SKP1, STAT5B, PPM1B, MON2, VAPA, FNBP1L, SEPTIN10, STK38, ARHGAP8, SMAD2, HLA-B, PICK1, ANKFY1, SEC31A, TMED1, ARFRP1, OSBPL3, SH3GLB1, VTA1,
NIBAN2, VPS26A, CDIPT, RANBP1, ITPK1, PPP2R1B, ELMO3, GALC, PLEK2, LYN, ARAF, RAB21, ARL2, TM9SF1, SNAP29, CDC23, SCFD2, PRKDC, ARFGEF1, ATR, KIF5B, EPHB2, NF2, CHMP6, OSBPL8,
TUBGCP2, PTPN1, USE1, ARHGAP18, STX3, TBC1D15, NCAPG, DNM1L, SNX2, ADRM1, DOP1B, MAPK13, VPS11, SNX14, RPS6KA1, PRKAR2A, TSG101, TAP2, KLC4, SELENBP1, SMC1A, RPS6KA5, MAD2L1, SNX1, GOLIM4,
ARCN1, GSK3B, ZW10, LEMD3, COG3, SH3BP1, MCM2, NSF, YIF1A, GOSR1, EXOC1, APPL2, RRAS2, MAP2K2, SEC22B, SEPTIN8, FERMT1, PRKAB1, AP3B1, WASHC4, UNC93B1, SNX7, PDS5B, ARFGEF2, SPC25,
HIP1, EHD1, VPS18, ARHGEF26, CALR, MTOR, TJP2, STXBP3, ATP6V1C2, RAB2A, CSNK2A2, STK39, CDK11A, EHD4, PLEKHF2, ARHGEF1, ATP6V1B2, MYOF, GOLPH3, DYNC1I2, CDC42BPG, ARHGAP1, COG4, GOLGA7, EXOC3,
PTK2, CASK, SH2D3A, AP3D1, HAUS3, ARL8B, VPS52, PTK2B, ERGIC2, XPOT, HAX1, CISD2, TNFAIP8, SNF8, TRIM28, EPB41L5, RAB8A, PLA2G4A, BLOC1S2, WDFY1, EPB41L2, STXBP2, STX4, VPS45, PSAP,
JAK1, FLII, TAOK3, NEK9, ILK, STAT5A, TBC1D4, COPB2, IST1, GADD45GIP1, KHDRBS1, VPS33A, RABL2A, GOPC, CLCN7, ATP6V0C, PITPNA, AP3M1, ERLIN2, ABI1, AP3S1, TRAPPC3, TBC1D9B, PMF1, USO1,
CAB39, RAB35, VRK1, VPS16, VPS39, PACSIN2, AP1S1, VPS36, COPB1, RAB25, GRTP1, MAP2K3, RAB13, SNX13, RAB1A, EXOC8, GTPBP1, SEL1L

Gene list: ACSF2
acyl-CoA synthetase family member 2.  (NCBI Entrez Gene Database, 80221)
Link: http://www.ncbi.nlm.nih.gov/gene/80221
